GO term: cell cycle G1/S phase transition
Species: Xenopus laevis
Database: Gene Ontology annotations
Description: The cell cycle process by which a cell in G1 phase commits to S phase.
Identifier: GO:0044843
Parent terms: is a cell cycle phase transition
Child terms with annotated genes: G1/S transition of mitotic cell cycle (2)
Aspect: biological process
Evidence codes: ISS sequence or structural similarity

Genes annotated directly (1):
- ccna2.S (cyclin A2 S homeolog): acts upstream of or within, ISS

Further genes annotated to more specific terms (2):
skp2.L, ccnd1.L
